Organism: Rattus norvegicus
Source: Rat Genome Database Pathway Ontology annotations
Evidence codes: ISO sequence orthology

Genes annotated directly (5):
- Msh6 (mutS homolog 6): ISO PMID:11900875
- Msh2 (mutS homolog 2): ISO PMID:11900875
- Mlh1 (mutL homolog 1): ISO PMID:11900875; ISO PMID:19078924
- Pms2: ISO PMID:11900875
- Pms1: ISO PMID:11900875

Pathway: altered mismatch repair pathway
A mismatch repair pathway that deviates from what its normal course should be. Mutations in several genes in the pathway have been implicated in cases of colorectal cancer, primarily the inherited forms. To a lesser extent they are found in other types of cancer, such as type 1 endometrial cancer.
Identifier: PW:0000668
Parent terms: is a mismatch repair pathway; is a altered single-strand DNA repair pathway
